# Decreased erythrocyte fructose-1,6-bisphosphate aldolase activity

Organism: Homo sapiens
Source: Human Phenotype Ontology gene annotations

Activity or concentration of fructose-1,6-bisphosphate aldolase (EC 4.1.2.13) in red blood cells below the lower limit of normal.

Genes with this phenotype in their diseases (1):
- ALDOA (aldolase, fructose-bisphosphate A): glycogen storage disease due to aldolase A deficiency (OMIM:611881, 1/1)

Identifier: HP:6000555
Parent terms: is a Abnormal erythrocyte enzyme concentration or activity
